aortic valve disease 3
Homo sapiens, Alliance of Genome Resources disease annotations

A bicuspid aortic valve disease that is characterized by aortic stenosis and/or bicuspid aortic valve, associated in some patients with aneurysm of the aortic root and/or ascending aorta and that has material basis in heterozygous mutation in the ROBO4 gene on chromosome 11q24.

Identifier: DOID:0080977
Synonyms: AOVD3; ROBO4-related condition
Parent terms: is a autosomal dominant disease; is a bicuspid aortic valve disease; is a congenital heart disease
Evidence codes: IAGP association of genotype and phenotype

Associated genes (1):
- ROBO4 (roundabout guidance receptor 4): implicated, IAGP
